desmosome organization
Macaca mulatta, Gene Ontology annotations

A process that is carried out at the cellular level which results in the assembly, arrangement of constituent parts, or disassembly of a desmosome. A desmosome is a patch-like intercellular junction found in vertebrate tissues, consisting of parallel zones of two cell membranes, separated by an space of 25-35 nm, and having dense fibrillar plaques in the subjacent cytoplasm.

Identifier: GO:0002934
Parent terms: is a cell-cell junction organization
Child terms with annotated genes: desmosome assembly (8); desmosome maintenance (3); desmosome disassembly (1)
Aspect: biological process
Evidence codes: IBA biological aspect of ancestor; IEA electronic annotation

Genes annotated directly (4):
- PKP3 (plakophilin 3): involved in, IEA
- PKP2 (plakophilin 2): involved in, IBA
- DSG2 (desmoglein 2): involved in, IEA
- DSP (desmoplakin): involved in, IEA

Further genes annotated to more specific terms (7):
DSC1, DSG3, CDH1, PKP1, SNAI2, PRKCA, JUP
